methylthiotransferase activity
Pseudomonas aeruginosa PAO1, Gene Ontology annotations

Catalysis of the addition of a methylthioether group (-SCH3) to a nucleic acid or protein acceptor.

Identifier: GO:0035596
Synonyms: MTTase
Parent terms: is a alkylthioltransferase activity
Child terms with annotated genes: tRNA-2-methylthio-N(6)-dimethylallyladenosine(37) synthase activity (1); aspartic acid methylthiotransferase activity (1); protein methylthiotransferase activity (1)
Aspect: molecular function
Evidence codes: IEA electronic annotation

Genes annotated directly (2):
- PA0916 (ribosomal protein S12 methylthiotransferase RimO): enables, IEA
- PA3980 ((dimethylallyl)adenosine tRNA methylthiotransferase): enables, IEA
